Organism: Homo sapiens
Source: miEAA, GO Annotations indirect mature

microRNAs (293):
hsa-miR-155-5p, hsa-miR-6770-5p, hsa-miR-6867-3p, hsa-miR-1915-5p, hsa-miR-6799-5p, hsa-miR-6722-3p, hsa-miR-513c-3p, hsa-miR-133a-3p, hsa-miR-6855-3p, hsa-miR-5693, hsa-miR-6129, hsa-miR-1260a, hsa-miR-373-5p, hsa-miR-15b-5p, hsa-miR-197-3p, hsa-miR-365a-3p, hsa-miR-3154, hsa-miR-6838-3p, hsa-miR-3156-3p, hsa-miR-4467, hsa-miR-149-5p, hsa-miR-6817-3p, hsa-miR-184, hsa-miR-484, hsa-miR-324-3p,
hsa-miR-6832-3p, hsa-miR-141-5p, hsa-miR-4257, hsa-let-7c-5p, hsa-miR-629-3p, hsa-miR-4292, hsa-miR-125b-1-3p, hsa-miR-199a-5p, hsa-miR-30b-3p, hsa-miR-4749-3p, hsa-miR-6727-3p, hsa-miR-371a-5p, hsa-miR-4784, hsa-miR-4789-5p, hsa-miR-3165, hsa-miR-616-5p, hsa-miR-6721-5p, hsa-miR-6874-3p, hsa-miR-4689, hsa-miR-4709-3p, hsa-miR-6845-3p, hsa-miR-153-5p, hsa-miR-124-3p, hsa-miR-4632-5p, hsa-miR-6735-3p,
hsa-miR-214-5p, hsa-miR-3689c, hsa-miR-20a-3p, hsa-miR-4713-5p, hsa-miR-5580-3p, hsa-miR-195-3p, hsa-miR-3168, hsa-miR-623, hsa-miR-6516-3p, hsa-miR-6769b-3p, hsa-miR-298, hsa-miR-3680-3p, hsa-miR-4670-3p, hsa-miR-4723-3p, hsa-miR-1252-3p, hsa-miR-6778-5p, hsa-miR-3689b-3p, hsa-miR-6883-5p, hsa-miR-5684, hsa-miR-6858-5p, hsa-miR-6791-5p, hsa-miR-552-5p, hsa-miR-525-5p, hsa-miR-3605-5p, hsa-miR-1976,
hsa-miR-744-5p, hsa-miR-218-5p, hsa-miR-7110-5p, hsa-miR-140-3p, hsa-miR-6873-3p, hsa-miR-197-5p, hsa-miR-361-3p, hsa-miR-4685-5p, hsa-miR-6747-3p, hsa-miR-3179, hsa-miR-1913, hsa-miR-875-5p, hsa-miR-4776-5p, hsa-miR-3671, hsa-miR-4710, hsa-miR-148b-3p, hsa-miR-6880-5p, hsa-miR-326, hsa-miR-5197-3p, hsa-miR-3150b-3p, hsa-miR-4651, hsa-let-7a-2-3p, hsa-miR-6837-5p, hsa-miR-122-5p, hsa-miR-6825-5p,
hsa-miR-4468, hsa-miR-204-5p, hsa-miR-493-5p, hsa-miR-4764-5p, hsa-miR-148b-5p, hsa-miR-619-5p, hsa-miR-615-3p, hsa-miR-4756-5p, hsa-miR-6858-3p, hsa-miR-133b, hsa-miR-3941, hsa-miR-575, hsa-miR-6127, hsa-miR-4779, hsa-miR-766-3p, hsa-miR-3652, hsa-miR-8485, hsa-miR-5089-5p, hsa-miR-125b-5p, hsa-miR-1249-5p, hsa-miR-449b-3p, hsa-miR-363-5p, hsa-miR-6780a-5p, hsa-miR-3132, hsa-miR-7-5p,
hsa-miR-7106-5p, hsa-miR-193b-5p, hsa-miR-3689a-3p, hsa-miR-3919, hsa-miR-335-3p, hsa-miR-6766-5p, hsa-miR-5011-5p, hsa-miR-6081, hsa-miR-8071, hsa-miR-1909-3p, hsa-let-7c-3p, hsa-miR-6797-5p, hsa-miR-6732-5p, hsa-miR-129-5p, hsa-let-7g-3p, hsa-miR-507, hsa-miR-375-3p, hsa-miR-4428, hsa-miR-5093, hsa-miR-26a-5p, hsa-miR-6873-5p, hsa-miR-92a-3p, hsa-miR-1321, hsa-miR-7151-3p, hsa-miR-30a-5p,
hsa-miR-181b-5p, hsa-miR-557, hsa-miR-3688-5p, hsa-miR-125a-5p, hsa-miR-6755-5p, hsa-miR-371b-5p, hsa-miR-4308, hsa-miR-16-5p, hsa-miR-2116-3p, hsa-miR-532-3p, hsa-miR-7854-3p, hsa-miR-520a-5p, hsa-miR-6826-5p, hsa-miR-4279, hsa-miR-3619-3p, hsa-miR-6745, hsa-miR-4804-5p, hsa-miR-502-5p, hsa-miR-3928-3p, hsa-miR-3136-5p, hsa-miR-6513-3p, hsa-miR-198, hsa-miR-4465, hsa-miR-16-2-3p, hsa-miR-342-3p,
hsa-miR-5586-3p, hsa-miR-6757-3p, hsa-miR-4728-5p, hsa-miR-513a-3p, hsa-miR-143-3p, hsa-miR-4439, hsa-miR-504-5p, hsa-miR-6841-3p, hsa-miR-548ao-5p, hsa-miR-206, hsa-miR-6735-5p, hsa-miR-3183, hsa-miR-6785-5p, hsa-miR-5787, hsa-miR-98-5p, hsa-miR-4436b-3p, hsa-miR-6857-3p, hsa-miR-362-3p, hsa-miR-188-3p, hsa-miR-6752-5p, hsa-miR-1207-5p, hsa-miR-4513, hsa-miR-5701, hsa-miR-4451, hsa-miR-1297,
hsa-miR-134-5p, hsa-miR-150-5p, hsa-miR-4430, hsa-miR-1233-5p, hsa-miR-4510, hsa-miR-374c-5p, hsa-miR-181a-5p, hsa-miR-455-3p, hsa-miR-23b-3p, hsa-miR-6133, hsa-miR-922, hsa-miR-214-3p, hsa-miR-7843-5p, hsa-miR-613, hsa-miR-4505, hsa-miR-372-5p, hsa-miR-331-3p, hsa-miR-5006-3p, hsa-miR-1251-5p, hsa-miR-6856-5p, hsa-miR-4493, hsa-miR-655-3p, hsa-miR-6770-3p, hsa-miR-6130, hsa-miR-4763-3p,
hsa-miR-6506-5p, hsa-miR-377-3p, hsa-miR-6800-3p, hsa-miR-4739, hsa-miR-587, hsa-miR-608, hsa-miR-1287-3p, hsa-miR-1972, hsa-miR-3185, hsa-miR-876-5p, hsa-miR-548ax, hsa-miR-603, hsa-miR-329-3p, hsa-miR-4474-5p, hsa-miR-324-5p, hsa-miR-492, hsa-miR-5003-3p, hsa-miR-3606-3p, hsa-miR-498-5p, hsa-miR-4330, hsa-miR-3118, hsa-miR-6879-5p, hsa-miR-9-5p, hsa-miR-3690, hsa-miR-4313,
hsa-miR-3940-3p, hsa-miR-4755-5p, hsa-miR-6842-3p, hsa-miR-6722-5p, hsa-miR-1224-3p, hsa-miR-6842-5p, hsa-miR-6756-5p, hsa-miR-1-3p, hsa-miR-6894-5p, hsa-miR-26b-5p, hsa-miR-4711-5p, hsa-miR-149-3p, hsa-miR-1273h-5p, hsa-miR-4722-3p, hsa-miR-6779-5p, hsa-miR-1265, hsa-miR-211-5p, hsa-miR-34a-5p, hsa-miR-6758-5p, hsa-miR-450b-5p, hsa-miR-148a-3p, hsa-miR-4650-5p, hsa-miR-4676-5p, hsa-let-7g-5p, hsa-miR-221-3p,
hsa-miR-1260b, hsa-miR-7110-3p, hsa-miR-6753-5p, hsa-miR-1289, hsa-miR-335-5p, hsa-miR-7152-3p, hsa-miR-128-3p, hsa-miR-5584-3p, hsa-miR-4691-3p, hsa-miR-645, hsa-miR-650, hsa-miR-6128, hsa-miR-491-5p, hsa-miR-3688-3p, hsa-miR-3120-3p, hsa-miR-3682-5p, hsa-miR-3167, hsa-miR-3915

microRNA set: apoptotic mitochondrial changes (GO:0008637)
